Transcription factor: CDK12 (cyclin dependent kinase 12)
Species: Homo sapiens
Database: TransmiR v3, ChIP-seq

Level 1: binding at a predicted promoter (26):
hsa-mir-4642, hsa-mir-4677, hsa-mir-6724-1, hsa-mir-3648-1, hsa-mir-6505, hsa-mir-1302-2, hsa-mir-10401, hsa-mir-6724-2, hsa-mir-3671, hsa-mir-4503, hsa-mir-4508, hsa-mir-1234, hsa-mir-6859-2, hsa-mir-31, hsa-mir-10396a, hsa-mir-3648-2, hsa-mir-9903, hsa-mir-3928, hsa-mir-101-1, hsa-mir-10396b, hsa-mir-8075, hsa-mir-7706, hsa-mir-6724-3, hsa-mir-12136, hsa-mir-1302-10,
hsa-mir-4660

Level 2: binding at a promoter supported by high-throughput data (23):
- hsa-mir-1288
- hsa-mir-3121
- hsa-mir-320b-2
- hsa-mir-4295
- hsa-mir-4461
- hsa-mir-4485
- hsa-mir-4721
- hsa-mir-4723
- hsa-mir-5001
- hsa-mir-5006
- hsa-mir-5009
- hsa-mir-5094
- hsa-mir-548ar
- hsa-mir-5697
- hsa-mir-632
- hsa-mir-6806
- hsa-mir-6847
- hsa-mir-6849
- hsa-mir-6859-1
- hsa-mir-6859-3
- hsa-mir-6877
- hsa-mir-6878
- hsa-mir-939
